# GALNT6

Organism: Homo sapiens
Source: miEAA, miRTarBase mature

microRNAs (49):
hsa-miR-642b-3p hsa-miR-5698 hsa-miR-544b hsa-miR-6792-5p hsa-miR-143-5p hsa-miR-504-3p hsa-miR-367-5p hsa-miR-2682-3p hsa-miR-4279 hsa-miR-6747-3p hsa-miR-122-5p hsa-miR-4722-3p hsa-miR-4430 hsa-miR-6514-5p hsa-miR-4438 hsa-miR-6869-5p hsa-miR-7152-5p hsa-miR-7151-3p hsa-miR-744-3p hsa-miR-3135b hsa-miR-642a-3p hsa-miR-4770 hsa-miR-3652 hsa-miR-3659 hsa-miR-4423-5p
hsa-miR-3074-5p hsa-miR-1200 hsa-miR-5186 hsa-miR-526b-5p hsa-miR-1976 hsa-miR-5190 hsa-miR-6088 hsa-miR-4653-3p hsa-miR-759 hsa-miR-4708-5p hsa-miR-6504-3p hsa-miR-4534 hsa-miR-378a-5p hsa-miR-8082 hsa-miR-143-3p hsa-miR-6499-3p hsa-miR-3922-5p hsa-miR-4324 hsa-miR-4503 hsa-miR-6812-3p hsa-miR-6727-3p hsa-miR-6501-5p hsa-miR-6778-3p hsa-miR-6781-3p
